Mesoderm, Heart
Homo sapiens, singleCellBase

Papers: Single-Cell Transcriptomic Analysis of Cardiac Differentiation from Human PSCs Reveals HOPX-Dependent Cardiomyocyte Maturation
Tissue: Heart

Markers, PMID 30290179 (2):
- MESP1 (mesoderm posterior bHLH transcription factor 1)
- MIXL1 (Mix paired-like homeobox)
